Organism: Caenorhabditis elegans
Source: WormEnrichr library Phenotypes WormBase 2018
Set type: genes associated with a phenotype

Genes (1189):
21ur-466, 21ur-491, 21ur-7395, 21ur-8062, 21ur-8262, abhd-5.2, abi-1, AC8.1, AC8.2, acox-1.1, acox-1.2, acs-1, acs-17, acs-2, acs-4, act-1, act-2, act-3, act-4, ada-2, adr-1, adsl-1, aex-5, aex-6, aff-1,
air-2, alg-1, algn-11, algn-8, ama-1, anr-7, ant-1.3, aos-1, apa-2, apm-1, apn-1, appg-1, apy-1, arf-1, arp-1, arp-11, arx-1, arx-3, arx-4, arx-5, arx-7, asd-1, asd-2, asg-1, ash-2,
asns-1, atfs-1, ath-1, atn-1, atx-2, B0361.3, B0513.7, baf-1, bar-1, bath-43, bcas-2, bckd-1B, ben-1, best-24, bli-5, blmp-1, bltp-3B, bre-1, bre-3, brf-1, btbz-2, bud-13, bud-31, byn-1, C06A1.6,
C08A9.3, C08C3.7, C08F8.2, C09F9.2, C15A11.2, C16A3.5, C16C8.4, C25H3.7, C27D8.1, C27F2.10, C30F12.4, C31H5.6, C32F10.4, C33D9.13, C45E1.5, C48B6.2, C50F4.6, C53D5.5, C56A3.8, cab-1, calu-1, cap-2, capg-1, capg-2, car-1,
cash-1, cav-2, cbp-2, cbp-3, ccar-1, ccnk-1, cdc-14, cdc-37, cdc-48.2, cdc-48.3, cdc-6, cdc-73, cdk-11.1, cdk-11.2, cdk-4, cdk-8, cdk-9, cdt-1, cdt-2, ced-10, ced-12, ceh-18, ceh-24, ceh-27, ceh-32,
ceh-86, cept-1, cfim-1, cgt-1, cgt-2, cgt-3, chc-1, chch-3, chp-1, chs-1, chtb-1, chtl-1, citk-1, citk-2, cka-1, cka-2, ckb-1, ckb-2, ckb-3, ckb-4, ckc-1, cki-1, cki-2, ckr-1, clec-1,
clec-171, clec-178, clik-1, clk-1, clk-10, clk-2, clk-3, clk-4, clk-5, clk-6, clk-7, clk-9, clpf-1, clr-1, cls-1, cls-2, cls-3, clsp-1, cmtr-1, cnt-2, cnx-1, cod-4, cog-1, cogc-1, cogc-2,
col-35, col-48, col-84, col-98, comt-1, comt-3, comt-4, comt-5, copa-1, copb-1, cor-1, cox-15, cox-4, cox-5A, cox-5B, cox-6C, cox-7C, cpar-1, cpb-1, cpb-3, cpsf-1, cra-1, crls-1, crn-6, crt-1,
csc-1, csn-1, csn-4, csn-5, csnk-1, csr-1, cts-1, ctsa-2, cul-1, cul-2, cya-1, cyb-1, cyc-2.1, cye-1, cyh-1, cyk-1, cyp-33E2, cyp-42A1, cytb-5.2, D2030.3, D2062.4, D2096.6, daao-1, dab-1, daf-12,
daf-2, daf-38, daf-8, dap-3, dars-2, dcap-1, dcn-1, dcr-1, ddo-1, ddo-2, ddo-3, ddx-10, ddx-23, deps-1, dgtr-1, dhc-1, dhfr-1, dhhc-6, dhs-21, dig-1, din-1, disl-2, div-1, dlc-1, dld-1,
dlg-1, dli-1, dmsr-2, dna-2, dnj-11, dnj-13, dnj-21, dnj-22, dnsn-1, dop-5, dpsm-1, dpy-22, dpy-23, dpy-28, dpy-4, dre-1, drh-3, drp-1, dsh-1, dsh-2, dtmk-1, duo-1, dvc-1, dxbp-1, dyf-13,
dyn-1, E02H1.1, E04F6.4, eaf-1, ears-2, eas-1, eat-20, eat-3, eat-6, ebax-1, ecps-1, ect-2, eef-1A.1, eef-1A.2, eef-1B.1, eef-1G, eef-2, egg-3, egl-1, egl-10, egl-13, egl-18, egl-27, egl-42, egl-44,
egl-45, egl-46, egl-47, egl-5, egl-50, ehbp-1, eif-2Bbeta, eif-2Bdelta, eif-2beta, eif-2Bgamma, eif-3.F, eif-6, elac-2, elb-1, ell-1, elo-2, elo-3, elt-1, elt-2, elt-6, emb-26, emc-6, emg-1, end-1, enpl-1,
eps-8, ept-1, erd-2.1, erd-2.2, erh-1, eri-1, eri-3, erl-1, erm-1, esyt-2, etr-1, evl-14, evl-18, exo-3, exoc-8, exos-4.1, exos-9, F01G4.6, F02E8.9, F09C6.10, F09E10.5, F09F7.5, F10E9.4, F11A10.5, F13C5.2,
F13E6.2, F14H3.6, F19B6.1, F21H12.3, F22F7.2, F23B12.7, F23F1.5, F23H11.5, F25H2.4, F27C1.3, F28A10.10, F29B9.11, F30A10.13, F30A10.2, F30A10.9, F34D10.3, F35A5.8, F35G12.5, F36A2.7, F36G9.3, F37A4.6, F37C12.14, F43G6.16, F44E5.1, F45G2.8,
F46F11.1, F48G7.9, F49E10.2, F49E11.7, F53E2.2, F54C9.9, F54D5.5, F54E2.1, F54H5.11, F55F8.2, F55F8.3, F56F11.4, F57B10.8, F59G1.10, F59G1.12, F59G1.13, F59G1.4, fah-1, fahd-1, fat-2, fat-3, fat-7, fbf-2, fbxa-103, fdps-1,
fem-2, fer-1, fkb-6, fkh-6, flap-1, fln-1, flr-1, fnta-1, folt-1, frh-1, frm-3, ftt-2, fzo-1, fzr-1, gad-1, garr-1, gas-1, gck-1, gck-4, gdh-1, gdi-1, gen-1, gfat-2, gfi-2, gip-2,
gld-1, gld-2, gldi-1, glit-1, glp-1, gls-1, gmpr-1, gna-2, goa-1, gogo-1, gon-14, gos-28, gpr-1, grdn-1, gro-1, gsp-2, gsp-3, gsp-4, gspd-1, gst-25, gsto-1, gtf-2F1, gtnt-39, gyg-1, H06I04.3,
H18N23.2, H20J04.4, H30A04.2, H31G24.1, H35B03.2, haf-4, haf-9, ham-3, hars-1, hcf-1, hcp-4, hda-1, hda-2, helq-1, hil-6, hil-8, him-1, him-10, him-2, him-3, him-4, him-5, him-6, him-7, hinf-1,
hipr-1, his-32, his-37, his-41, his-45, his-9, hlb-1, hlh-1, hlh-30, hlh-6, hlh-8, hmg-1.2, hmg-4, hnd-1, hpl-2, hpo-18, hrg-2, hrpa-1, hrpl-1, hrpu-1, hsp-1, hsp-3, hsp-6, hsp-60, hsr-9,
htp-3, htz-1, hum-8, hut-1, ifa-1, ifbp-1, ife-1, ife-2, ife-3, ifg-1, ify-1, ima-3, imb-1, imp-2, inx-16, inx-7, irx-1, isw-1, isy-1, itr-1, jac-1, jun-1, K03B4.1, K04C2.2, K04G2.4,
K04G7.1, K05C4.2, K07E1.1, K07G6.1, K08F4.3, K12H4.5, kbp-1, kbp-3, kbp-4, kin-10, kin-18, kin-20, kin-29, klc-1, klc-2, klf-1, klf-3, klp-12, klp-16, klp-19, klp-3, knl-3, laat-1, lag-1, lag-2,
larp-1, lars-1, lars-2, lbp-5, ldp-1, leo-1, let-2, let-23, let-363, let-413, let-502, let-522, let-526, let-60, let-607, let-630, let-653, let-70, let-754, let-858, letm-1, lfe-2, lig-1, lin-11, lin-12,
lin-35, lin-4, lin-40, lin-49, lin-53, lin-61, lin-66, lin-9, lipt-1, lmn-1, lon-1, lon-2, lpd-2, lpd-6, lpd-9, lpin-1, lron-2, lron-9, lrr-1, lsm-1, lsm-3, lsm-4, lst-1, lsy-12, lsy-2,
M03B6.4, mab-19, mab-21, mab-31, mac-1, madf-11, mag-1, map-2, maph-1.1, mapk-15, mat-3, mccc-2, mcd-1, mdf-1, mdf-2, mdh-2, mdt-10, mdt-15, mdt-19, mdt-8, mec-12, mec-8, mek-2, memi-3, mep-1,
mes-1, mes-2, mes-3, mes-4, met-2, mev-1, mex-5, mig-6, mix-1, mlt-10, mlt-2, mlt-9, mml-1, moa-2, moe-3, mog-4, mop-25.1, mop-25.2, mpk-1, mrg-1, mrpl-1, mrpl-10, mrpl-16, mrpl-2, mrpl-20,
mrpl-22, mrpl-23, mrpl-24, mrpl-28, mrpl-32, mrpl-37, mrpl-38, mrpl-40, mrpl-44, mrpl-47, mrpl-48, mrpl-50, mrpl-51, mrpl-54, mrps-12, mrps-14, mrps-18B, mrps-18C, mrps-21, mrps-27, mrps-30, mrps-34, mrps-5, mrps-9, mspn-1,
mtl-1, mtl-2, mtm-3, myo-1, mys-1, nas-7, nath-10, nck-1, ncr-1, ncr-2, ndg-4, ndk-1, ndua-2, ndub-11, ndub-2, ndub-3, ndub-6, ndub-7, ndub-8, nduf-11, nduf-2.2, nduf-5, nduf-6, nduf-7, ndus-8,
nduv-2, nemp-1, nex-2, nfs-1, nhr-6, nhr-60, nhr-61, nhr-64, nhr-67, nhr-86, nhx-2, nmad-1, nob-1, nog-1, nol-14, nol-16, nol-9, nono-1, npl-4.2, npp-2, npp-20, npp-4, npr-12, npr-22, npr-3,
nprt-1, nra-2, nra-4, nrf-5, nrf-6, nst-1, nstp-3, ntl-2.1, ntl-3, nuaf-1, nud-1, nuo-1, nuo-6, nyn-1, odc-1, odd-2, oig-3, old-2, oma-1, oma-2, osg-1, osm-11, ost-1, ostb-1, oxy-4,
pab-1, pab-2, pafo-1, paqr-2, paqr-3, par-1, par-3, par-4, par-5, par-6, parp-1, patr-1, pbrm-1, pcp-5, pcs-1, pcyt-1, pcyt-2.2, pdcd-2, pdha-1, pdhb-1, pdi-2, pdi-6, pdk-1, pdp-1, peb-1,
pept-1, perm-3, pes-7, pfd-2, pfn-1, pfn-2, pgm-3, pgph-1, pgph-2, pgph-3, pha-1, phb-2, phip-1, pho-1, pigv-1, plc-1, plk-1, plk-2, plst-1, pmk-2, pold-2, pole-2, ppfr-4, pptr-1, pptr-2,
pqn-41, pqn-59, prde-1, prdx-2, prg-1, prg-2, pri-1, prmt-1, pro-1, pro-2, prp-19, prp-21, prp-31, prp-38, prpf-4, prps-1, prx-2, prx-5, pry-1, psf-3, ptc-1, ptc-2, ptr-24, ptr-25, ptr-4,
qua-1, R02F2.7, R03C1.6, R04F11.2, R05D3.8, R08C7.1, R08F11.1, R09B5.11, R144.11, rab-10, rab-5, rab-6.2, rab-7, rab-8, rack-1, rad-4, rad-51, rad-7, rad-8, rad-9, rae-1, raga-1, ran-1, ran-5, rars-1,
rba-1, rbbp-5, rbm-22, rbm-39, rbm-42, rbx-1, rege-1, rev-1, rfl-1, rfp-1, rga-8, rha-2, rict-1, riok-1, rle-1, rme-1, rme-2, rnp-7, rog-1, rpa-2, rpac-19, rpb-11, rpb-12, rpb-6, rpb-8,
rpl-17, rpl-18, rpl-23A.1, rpl-23A.2, rpl-36A, rpl-38, rpl-4, rplp-2.1, rpn-9, rpoa-12, rpom-1, rps-10, rps-13, rps-14, rps-19, rps-27A, rps-8, rrf-3, rrp-8, rskn-2, rsp-1, rsp-2, rsp-8, rsr-2, rtfo-1,
ruvb-2, sam-10, sams-3, sams-5, san-1, sao-1, sap-49, sas-5, sas-6, sax-7, sbp-1, sco-1, scyl-1, sdhb-1, sdn-1, sdz-24, sdz-28, sec-10, sec-23, sec-3, sec-31, sec-61.G, sec-8, sel-10, ser-3,
set-1, set-16, sex-1, sft-4, sgk-1, sgo-1, sgt-1, shn-1, sig-7, sin-3, skn-1, skr-1, skr-10, skr-15, skr-17, skr-7, slc-25A37, slc-36.4, sld-2, sli-3, sluh-7, sma-1, sma-6, smd-1, smk-1,
smn-1, smo-1, smut-1, smz-2, sna-2, snpc-1.1, snpc-3.4, snpc-4, snr-1, snr-2, snr-3, snr-6, snrp-200, snx-1, snx-27, sod-2, sod-3, sop-3, sor-1, sox-2, spcs-2, spdl-1, spe-15, spe-26, spg-7,
spo-11, spt-5, sptf-3, spv-1, sqt-3, sqv-2, sqv-5, sqv-6, sqv-7, src-2, sre-44, srh-16, srj-34, srw-44, srw-96, srx-69, stim-1, stip-1, stn-1, str-30, subs-4, such-1, sucl-1, sucl-2, sumv-2,
sun-1, sups-1, sur-2, sur-6, swd-2.2, swsn-1, swsn-6, syd-9, syf-1, syf-2, sym-1, syx-4, syx-5, syx-7, T01H3.2, T06D8.2, T07F8.4, T08B1.1, T08G5.1, T09A5.5, T12A7.7, T19B10.2, T20B12.3, T22H9.1, T23D8.3,
T25G3.3, T27E4.7, T28D6.5, T28D6.6, T28F2.2, taf-1, taf-12, taf-5, tag-267, tag-273, tag-335, tax-4, tbb-1, tbb-2, tbg-1, tbp-1, tbx-8, tbx-9, tcer-1, tct-1, teg-4, ten-1, tfg-1, tiar-1, tif-1A,
tin-10, tin-9.1, tin-9.2, tir-1, tmem-131, tnc-2, tni-3, tomm-22, top-1, tor-2, tpk-1, tpst-1, tpxl-1, tric-1B.1, trpp-11, tsr-2, ttx-3, ttx-7, tut-1, txdc-9, tyms-1, uaf-1, uba-1, ubc-1, ubc-13,
ubc-18, ubc-20, ubc-7, ubh-1, ubl-5, ucr-1, ula-1, ulp-2, umps-1, unc-105, unc-11, unc-116, unc-120, unc-13, unc-15, unc-37, unc-44, unc-51, unc-52, unc-59, unc-60, unc-62, unc-73, unc-78, unc-86,
unc-94, uncp-18, utp-11, utp-14, utx-1, vab-10, vab-19, vab-9, vars-1, vav-1, vgln-1, vha-20, vha-5, vha-8, vhp-1, VM106R.1, vps-11, vps-16, vps-18, vps-2, vps-26, vps-37, vtip-1, W01C8.5, W03F9.1,
W04B5.5, W05F2.3, W05F2.4, W05F2.6, W09D6.4, wac-1.2, wbp-2, wdr-23, wdr-46, wdr-5.1, wee-1.3, wts-1, wve-1, xnd-1, xpa-1, xpd-1, xpf-1, xpo-2, Y18D10A.23, Y23H5A.8, Y25C1A.6, Y38E10A.24, Y39A3CR.5, Y42G9A.3, Y42H9B.3,
Y45F10D.7, Y47G6A.14, Y47G6A.15, Y47G6A.18, Y48A6C.2, Y48A6C.4, Y48A6C.6, Y48G1C.8, Y50D4B.7, Y50D4B.9, Y52B11A.10, Y54E10BL.1, Y57A10A.27, Y57A10A.5, Y71F9AL.2, Y73B3B.1, Y73B3B.3, Y77E11A.7, Y82E9BR.2, Y87G2A.1, Y95D11A.1, yars-1, yju-2, ykt-6, ZC262.7,
ZC434.4, zfp-1, zfp-2, ZK1127.4, ZK1248.11, ZK484.10, ZK484.9, ZK512.2, ZK686.2, ZK686.3, ZK792.5, ZK809.8, ZK856.11, ztf-8

Gene set: reduced brood size WBPhenotype:0000154
